Organism: Xenopus tropicalis
Source: Gene Ontology annotations
Aspect: molecular function
Evidence codes: IBA biological aspect of ancestor; IEA electronic annotation

Genes annotated directly (1):
- qdpr: enables, IEA; IBA

GO term: 6,7-dihydropteridine reductase activity
Catalysis of the reaction: NAD(P)+ + 5,6,7,8-tetrahydropteridine = NAD(P)H + H+ + 6,7-dihydropteridine.
Identifier: GO:0004155
Synonyms: dihydropteridine reductase activity
Parent terms: is a oxidoreductase activity, acting on the CH-NH group of donors, NAD or NADP as acceptor
